Organism: Rattus norvegicus
Source: Gene Ontology annotations
Aspect: biological process
Evidence codes: IEA electronic annotation; IMP mutant phenotype; ISO sequence orthology

Genes annotated directly (2):
- Pomc (proopiomelanocortin): involved in, IMP PMID:17223201
- Psma1 (proteasome 20S subunit alpha 1): involved in, IEA; ISO

Genes annotated directly: acts upstream of or within, ISO (6):
Fcgr2b, Nod2, Il12b, Gpr17, Gpx2, Gpx1

Genes annotated directly: involved in, ISO (5):
- Mkrn2 (makorin, ring finger protein, 2)
- Nlrp6 (NLR family, pyrin domain containing 6)
- Psmb4 (proteasome 20S subunit beta 4)
- RT1-Db1 (RT1 class II, locus Db1)
- Trem2 (triggering receptor expressed on myeloid cells 2)

Genes annotated directly: acts upstream of, ISO (4):
Mir105 Mir19a Mir19b1 Mir19b2

Further genes annotated to more specific terms (8):
Il20rb, Il10, Adcyap1, Npy, Npy1r, Spn, Npy5r, Selenos

GO term: negative regulation of inflammatory response to antigenic stimulus
Any process that stops, prevents, or reduces the frequency, rate, or extent of an inflammatory response to an antigenic stimulus.
Identifier: GO:0002862
Synonyms: down regulation of inflammatory response to antigenic stimulus; down-regulation of inflammatory response to antigenic stimulus; downregulation of inflammatory response to antigenic stimulus
Parent terms: is a regulation of inflammatory response to antigenic stimulus; is a negative regulation of inflammatory response; is a negative regulation of immune response
Regulates: negatively regulates inflammatory response to antigenic stimulus
Child terms with annotated genes: negative regulation of acute inflammatory response to antigenic stimulus (8); negative regulation of chronic inflammatory response to antigenic stimulus (1)
